Organism: Homo sapiens
Source: Harmonizome dataset CORUM Protein Complexes
Set type: protein complex
Association: protein-protein complex associations from curated complexes
Measurement: association by literature curation

Genes (9):
CHD4 HDAC2 IKZF1 RBBP7 SMARCB1 SMARCC1 SMARCC2 SMARCD1 SMARCE1

Gene list: PYR complex
Link: http://mips.helmholtz-muenchen.de/genre/proj/corum/complexdetails.html?id=572
